Organism: Schizosaccharomyces pombe
Source: PomBase single-locus phenotype annotations

Genes whose perturbation gives this phenotype (7):
- pkl1 (kinesin-14 family minus-end directed microtubule motor Pkl1): pkl1-rigor(G580E) (amino_acid_mutation, Overexpression, microscopy) PMID:26031557; pkl1-3xGFP (fusion_or_chimera, Not assayed or wild type, microscopy) PMID:32327557
- mto1 (gamma tubulin complex linker Mto1): mto1delta (deletion, microscopy) PMID:15004232
- mis12 (MIS12/MIND complex Mis12): mis12-537 (amino_acid_mutation, Not assayed or wild type, microscopy) PMID:10398680
- msd1 (microtubule-anchoring factor Msd1): msd1delta (deletion, microscopy) PMID:17486116
- cut7 (kinesin-5 family plus-end directed microtubule motor, bimC subfamily Cut7): cut7+ (wild_type, Overexpression, cell growth assay) PMID:34864879
- alp7 (kinetochore-associated protein Alp7): alp7+ (wild_type, Overexpression, cell growth assay) PMID:17579515
- mis6 (centromere connector protein mis6): mis6-302 (amino_acid_mutation, Not assayed or wild type, microscopy) PMID:10398680

Phenotype: long mitotic spindle microtubules protruding beyond spindle pole body
A physical cellular phenotype observed in the vegetative growth phase of the life cycle in which cells form mitotic spindle microtubules that are longer than normal, and extend beyond the spindle pole body. The protruding spindle microtubules are surrounded by an extension of the nuclear envelope.
Identifier: FYPO:0003787
Synonyms: elongated mitotic spindle microtubules protruding from spindle pole body; elongated mitotic spindle microtubules protruding from spindle pole body during M-phase; long mitotic spindle microtubules protruding beyond spindle pole body, with nuclear envelope protrusion; long mitotic spindle microtubules protruding from SPB; long mitotic spindle microtubules protruding from spindle pole body during vegetative growth; nuclear envelope protrusion with long mitotic spindle microtubules protruding beyond spindle pole body
Parent terms: is a long microtubules; is a long mitotic spindle; is a nuclear envelope protrusion present during mitosis
